Set: Epidermodysplasia Verruciformis
Species: Homo sapiens
Database: Harmonizome dataset DisGeNET Gene-Disease Associations
Description: An autosomal recessive disease that results_in skin squamous cell carcinoma located_in skin, associated with a high risk of carcinoma. It is characterized by abnormal susceptibility to human papillomaviruses of the skin and has_symptom lesions on the body. (Human Disease Ontology, DOID_13777)
Link: https://www.disgenet.org/browser/0/1/0/C4722258
Set type: disease
Association: gene-disease associations curated from genetic association studies
Measurement: genetic association by data aggregation from genome-wide association and other genetic association studies

Genes (58):
- ANGPT1 (angiopoietin 1)
- CCR7 (C-C motif chemokine receptor 7)
- CD274 (CD274 molecule)
- CD36 (CD36 molecule (CD36 blood group))
- CDKN2A (cyclin dependent kinase inhibitor 2A)
- CIB1 (calcium and integrin binding 1)
- CKAP4 (cytoskeleton associated protein 4)
- CLEC4C (C-type lectin domain family 4 member C)
- CORO1A (coronin 1A)
- CRP (C-reactive protein)
- DYRK1A (dual specificity tyrosine phosphorylation regulated kinase 1A)
- ECM1 (extracellular matrix protein 1)
- ERBB2 (erb-b2 receptor tyrosine kinase 2)
- FCGR3A (Fc gamma receptor IIIa)
- FCGR3B (Fc gamma receptor IIIb)
- FLG (filaggrin)
- FOXK1 (forkhead box K1)
- GH1 (growth hormone 1)
- IGFALS (insulin like growth factor binding protein acid labile subunit)
- IL10 (interleukin 10)
- IL2 (interleukin 2)
- IL7 (interleukin 7)
- ITK (IL2 inducible T cell kinase)
- IVL (involucrin)
- LCK (LCK proto-oncogene, Src family tyrosine kinase)
- MAS1 (MAS1 proto-oncogene, G protein-coupled receptor)
- MTOR (mechanistic target of rapamycin kinase)
- NLRP3 (NLR family pyrin domain containing 3)
- PDLIM7 (PDZ and LIM domain 7)
- PPARG (peroxisome proliferator activated receptor gamma)
- PTEN (phosphatase and tensin homolog)
- PTGS2 (prostaglandin-endoperoxide synthase 2)
- PYCARD (PYD and CARD domain containing)
- RASGRP1 (RAS guanyl releasing protein 1)
- RHOH (ras homolog family member H)
- RPE65 (retinoid isomerohydrolase RPE65)
- SCD (stearoyl-CoA desaturase)
- SDCBP2 (syndecan binding protein 2)
- SETD3 (SET domain containing 3, actin N3(tau)-histidine methyltransferase)
- SLC30A1 (solute carrier family 30 member 1)
- SLC30A2 (solute carrier family 30 member 2)
- SLC39A13 (solute carrier family 39 member 13)
- SLC39A4 (solute carrier family 39 member 4)
- SOD1 (superoxide dismutase 1)
- SREBF1 (sterol regulatory element binding transcription factor 1)
- STS (steroid sulfatase)
- STT3A (STT3 oligosaccharyltransferase complex catalytic subunit A)
- TEX11 (testis expressed 11)
- TM7SF2 (transmembrane 7 superfamily member 2)
- TMC6 (transmembrane channel like 6)
- TMC8 (transmembrane channel like 8)
- TNF (tumor necrosis factor)
- TP53 (tumor protein p53)
- TP63 (tumor protein p63)
- TTN (titin)
- UBE2B (ubiquitin conjugating enzyme E2 B)
- UVRAG (UV radiation resistance associated)
- VEGFA (vascular endothelial growth factor A)
